GO term: long-chain fatty acid omega-hydroxylase activity
Species: Rattus norvegicus
Database: Gene Ontology annotations
Description: Catalysis of the reaction: an omega-methyl-long-chain fatty acid + O2 + reduced [NADPH--hemoprotein reductase] = an omega-hydroxy-long-chain fatty acid + H+ + H2O + oxidized [NADPH--hemoprotein reductase]. A long-chain fatty acid has an aliphatic tail containing 13 to 22 carbons.
Identifier: GO:0102033
Parent terms: is a fatty acid omega-hydroxylase activity
Aspect: molecular function
Evidence codes: EXP inferred from experiment; IEA electronic annotation; ISO sequence orthology; ISS sequence or structural similarity

Genes annotated directly (9):
- Cyp1a1 (cytochrome P450, family 1, subfamily a, polypeptide 1): enables, IEA; ISO
- Cyp2u1 (cytochrome P450, family 2, subfamily u, polypeptide 1): enables, IEA; ISS; ISO
- Cyp4a1 (cytochrome P450, family 4, subfamily a, polypeptide 1): enables, EXP PMID:10362749; EXP PMID:10620324; IEA
- Cyp4a2 (cytochrome P450, family 4, subfamily a, polypeptide 2): enables, IEA
- Cyp4a2l1 (cytochrome P450, family 4, subfamily a, polypeptide 2 like 1): enables, IEA
- Cyp4a3 (cytochrome P450, family 4, subfamily a, polypeptide 3): enables, EXP PMID:10869363; IEA
- Cyp4f18 (cytochrome P450, family 4, subfamily f, polypeptide 18): enables, ISO
- Cyp4f40 (cytochrome P450, family 4, subfamily f, polypeptide 40): enables, ISO
- Cyp4v3 (cytochrome P450, family 4, subfamily v, polypeptide 3): enables, IEA
